GO term: apical junction complex
Species: Rattus norvegicus
Database: Gene Ontology annotations
Description: A functional unit located near the cell apex at the points of contact between epithelial cells, which in vertebrates is composed of the tight junction, the zonula adherens, and desmosomes and in some invertebrates, such as Drosophila, is composed of the subapical complex (SAC), the zonula adherens and the septate junction. Functions in the regulation of cell polarity, tissue integrity and intercellular adhesion and permeability.
Identifier: GO:0043296
Synonyms: apical cell junction complex; apical junction
Parent terms: is a cell-cell junction
Child terms with annotated genes: zonula adherens (7); bicellular tight junction (139); subapical complex (5)
Aspect: cellular component
Evidence codes: IBA biological aspect of ancestor; IEA electronic annotation; ISO sequence orthology; ISS sequence or structural similarity

Genes annotated directly (10):
- Shroom1 (shroom family member 1): is active in, IBA
- Nectin1 (nectin cell adhesion molecule 1): is active in, IBA | located in, IEA; ISO
- Pkn2 (protein kinase N2): located in, ISS; ISO
- Cdh1 (cadherin 1): is active in, IBA | located in, IEA; ISO
- Fbf1 (Fas binding factor 1): colocalizes with, IEA | located in, ISO
- Shroom4 (shroom family member 4): is active in, IBA
- Ccdc88c (coiled-coil and HOOK domain protein 88C): is active in, IEA; ISO
- Shroom2 (shroom family member 2): is active in, IBA | located in, ISO
- Pard3 (par-3 family cell polarity regulator): is active in, IBA | located in, ISO
- Rhoa (ras homolog family member A): located in, ISS; ISO

Genes annotated directly: located in, ISO (14):
- Actb (actin, beta)
- Actg1l1 (actin, gamma 1 like 1)
- Ccdc85c (coiled-coil domain containing 85C)
- Cgn (cingulin)
- Actg1 (actin, gamma 1)
- Nectin2 (nectin cell adhesion molecule 2)
- Cgnl1 (cingulin-like 1)
- Nherf4 (NHERF family PDZ scaffold protein 4)
- Tjp1 (tight junction protein 1)
- Shroom3 (shroom family member 3)
- Frmd6 (FERM domain containing 6)
- Afdn (afadin, adherens junction formation factor)
- Nectin3 (nectin cell adhesion molecule 3)
- Ctnnb1 (catenin beta 1)

Genes annotated directly: located in, IEA; ISO (4):
- Cldn19 (claudin 19)
- Cldn3 (claudin 3)
- Crb1 (crumbs cell polarity complex component 1)
- Sapcd2 (suppressor APC domain containing 2)

Further genes annotated to more specific terms (137):
- Samt4 (spermatogenesis associated multipass transmembrane protein 4)
- Cldn4 (claudin 4)
- Crb3 (crumbs cell polarity complex component 3)
- Ildr1 (immunoglobulin-like domain containing receptor 1)
- Aoc1 (amine oxidase, copper containing 1)
- Tjp2 (tight junction protein 2)
- Sympk (symplekin scaffold protein)
- Magi2 (membrane associated guanylate kinase, WW and PDZ domain containing 2)
- AABR07028615.1
- Pard3b (par-3 family cell polarity regulator beta)
- Plekha7 (pleckstrin homology domain containing A7)
- Ash1l (ASH1 like histone lysine methyltransferase)
- Nphp1 (nephrocystin 1)
- Cldn34c4 (claudin 34C4)
- Atp7b (ATPase copper transporting beta)
- Rap2b (RAP2B, member of RAS oncogene family)
- Lin7b (lin-7 cell polarity scaffold B)
- Ybx3 (Y box binding protein 3)
- Igsf5 (immunoglobulin superfamily, member 5)
- Tjp3 (tight junction protein 3)
- Samt1 (spermatogenesis associated multipass transmembrane protein 1)
- Cyth3 (cytohesin 3)
- Ocln (occludin)
- Magi3 (membrane associated guanylate kinase, WW and PDZ domain containing 3)
- Cldn1 (claudin 1)
- Synpo (synaptopodin)
- Marveld3 (MARVEL domain containing 3)
- Cldn6 (claudin 6)
- Cxadrl1 (coxsackie virus and adenovirus receptor-like 1)
- Rapgef2 (Rap guanine nucleotide exchange factor 2)
- Tbcd (tubulin folding cofactor D)
- Tgfbr1 (transforming growth factor, beta receptor 1)
- Cldnd1 (claudin domain containing 1)
- Ccnd1 (cyclin D1)
- Vapa (VAMP associated protein A)
- Prkci (protein kinase C, iota)
- F11r (F11 receptor)
- AABR07043897.1
- Vasp (vasodilator-stimulated phosphoprotein)
- Epcam (epithelial cell adhesion molecule)
- Wnk4 (WNK lysine deficient protein kinase 4)
- Lin7a (lin-7 cell polarity scaffold A)
- Mapk15 (mitogen-activated protein kinase 15)
- Cldn34e (claudin 34E)
- Amotl2 (angiomotin like 2)
- Mospd4 (motile sperm domain containing 4)
- Rig1 (RNA sensor RIG-1)
- Cdk4 (cyclin-dependent kinase 4)
- Ank3 (ankyrin 3)
- Cldn24 (claudin 24)
- Cldn20 (claudin 20)
- Pof1b (POF1B, actin binding protein)
- Micall2 (MICAL-like 2)
- Cdh5 (cadherin 5)
- Yap1 (Yes1 associated transcriptional regulator)
- Pals1 (protein associated with LIN7 1, MAGUK p55 family member)
- Ctnna1 (catenin alpha 1)
- Ubn1 (ubinuclein 1)
- Fzd5 (frizzled class receptor 5)
- Cldn16 (claudin 16)
- Arhgef2 (Rho/Rac guanine nucleotide exchange factor 2)
- Cldn2 (claudin 2)
- Pard6b (par-6 family cell polarity regulator beta)
- Lsr (lipolysis stimulated lipoprotein receptor)
- Wnk3 (WNK lysine deficient protein kinase 3)
- Jam3 (junctional adhesion molecule 3)
- Dlg1 (discs large MAGUK scaffold protein 1)
- Mpp7 (MAGUK p55 scaffold protein 7)
- Pard6a (par-6 family cell polarity regulator alpha)
- Amotl1 (angiomotin-like 1)
- Rpgrip1l (Rpgrip1-like)
- Cldn9 (claudin 9)
- Tacstd2 (tumor-associated calcium signal transducer 2)
- Mtdh (metadherin)
- Amot (angiomotin)
- Cxadr (CXADR cell adhesion molecule)
- Mxra8 (matrix remodeling associated 8)
- Rab13 (RAB13, member RAS oncogene family)
- Ildr2 (immunoglobulin-like domain containing receptor 2)
- Esam (endothelial cell adhesion molecule)
- Ctnnd1 (catenin delta 1)
- Cldn34b3 (claudin 34B3)
- Epb41l4b (erythrocyte membrane protein band 4.1 like 4B)
- Rap2c (RAP2C, member of RAS oncogene family)
- Cldn10 (claudin 10)
- Cldn34d (claudin 34D)
- Jam2 (junctional adhesion molecule 2)
- Clmp (CXADR like cell adhesion molecule)
- Cldn22 (claudin 22)
- Cldn7 (claudin 7)
- Frmpd2 (FERM and PDZ domain containing 2)
- Cldn34b4 (claudin 34B4)
- Pard6g (par-6 family cell polarity regulator gamma)
- Mpdz (multiple PDZ domain crumbs cell polarity complex component)
- Frmd4b (FERM domain containing 4B)
- Jaml (junction adhesion molecule like)
- Popdc3 (popeye domain cAMP effector 3)
- Eppk1 (epiplakin 1)
- Apc (APC regulator of WNT signaling pathway)
- Cldn14 (claudin 14)
- Cldn5 (claudin 5)
- Usp53 (ubiquitin specific peptidase 53)
- Marveld2 (MARVEL domain containing 2)
- Frmd4a (FERM domain containing 4A)
- Cyth1 (cytohesin 1)
- Cldn11 (claudin 11)
- Dlg3 (discs large MAGUK scaffold protein 3)
- Luzp1 (leucine zipper protein 1)
- Prkcz (protein kinase C, zeta)
- Camsap3 (calmodulin regulated spectrin-associated protein family, member 3)
- Arhgap17 (Rho GTPase activating protein 17)
- Ect2 (epithelial cell transforming 2)
- Lin7c (lin-7 cell polarity scaffold C)
- Sh3bp1 (SH3-domain binding protein 1)
- Samt3 (spermatogenesis associated multipass transmembrane protein 3)
- Patj (PATJ, crumbs cell polarity complex component)
- Adcyap1r1 (ADCYAP receptor type I)
- Pdcd6ip (programmed cell death 6 interacting protein)
- Vcl (vinculin)
- Cyth2 (cytohesin 2)
- Cldn12 (claudin 12)
- Kifc3 (kinesin family member C3)
- Cldn15 (claudin 15)
- Traf4 (Tnf receptor associated factor 4)
- Pmp22 (peripheral myelin protein 22)
- Magi1 (membrane associated guanylate kinase, WW and PDZ domain containing 1)
- Cldn34b (claudin 34B)
- C1qtnf5 (C1q and TNF related 5)
- Cldn25 (claudin 25)
- Strn (striatin)
- Cldn18 (claudin 18)
- Cldn23 (claudin 23)
- Cldn8 (claudin 8)
- Wwtr1 (WW domain containing transcription regulator 1)
- Cldn34a (claudin 34A)
- Popdc1 (popeye domain cAMP effector 1)
- Crb2 (crumbs cell polarity complex component 2)
